# ganglioside GT1b binding

Organism: Mus musculus
Source: Gene Ontology annotations
Aspect: molecular function
Evidence codes: IEA electronic annotation; IMP mutant phenotype; ISO sequence orthology; ISS sequence or structural similarity

Binding to ganglioside GT1b.

Genes annotated directly (3):
- Psap (prosaposin): enables, ISO
- Mag (myelin-associated glycoprotein): enables, IMP PMID:27922006; ISO; IEA
- Rtn4r (reticulon 4 receptor): enables, ISS; IEA; ISO

Identifier: GO:1905576
Parent terms: is a carboxylic acid binding; is a ganglioside binding
